Organism: Homo sapiens
Source: ChEA3 tissue library, retina
Content: genes co-expressed with the factor in samples of this tissue

Co-expressed genes (300):
HYCC2, USP37, ZBTB11, CCDC66, XRN1, KIF27, ALG10B, GMEB1, N4BP2L2, ZMYM6, RAB3GAP2, AK9, TET2, MTPAP, HACE1, PGGT1B, GAPVD1, SCAF11, KANSL1L, REV3L, ATE1, LRIG2, CNOT6L, ANKRD26, SNX13,
TTLL7, YAF2, PTAR1, ASH1L, RC3H1, ZBTB37, MPDZ, CCDC186, PEX1, PCF11, SHPRH, BDP1, ZDHHC21, IPMK, ATAD2B, CSPP1, TMF1, ARID4A, CARF, ZBTB44, SPICE1, PIKFYVE, NPAT, CEP162, ATM,
DENND4C, CCDC180, GCC2, LARP1B, RO60, CEP350, KDM7A, SBF2, TMEM67, MIA3, RGPD6, VPS54, WDFY3, UBE2W, ZNF268, RP11-213G2.3, PHF3, GON4L, BOD1L1, BLTP3B, FER, ANGEL2, TUT4, TBCEL, PCM1,
SP4, GPALPP1, TBL1XR1, ZNF250, TRMT10B, ZNF252P, TMEM161B, PIK3CA, ZNF660, ICA1L, CEP97, POLK, FNTA, HMBOX1, TBC1D31, ELF2, ZNF148, SENP5, BBIP1, AGO3, SENP6, ERC2, ERCC6L2, TSLIG2, ZNF487,
ZNF620, PCCA, GPR137C, JMY, CCDC171, ZNF518B, PRDM5, CEP295, MGAT4A, CEP44, ATXN7, SUGT1, RAPGEF2, KLHL24, RSF1, DZIP3, THAP5, MXD1, RPP14, CD47, YIPF4, QTMAN, METTL6, BRD10, DDX6,
PAPOLG, CFAP70, ACVR2A, MPHOSPH9, TBC1D12, ABHD18, ZNF717, ZNF292, ANKS1B, CDC14A, UBR3, ASAH2B, ZNF654, ZBTB24, DPY19L2P2, SPATA6, WDR41, PTPN4, MAP3K4, RLF, KDM4C, DENND1B, PPIG, KRIT1, TYW5,
ZNF514, RAD54L2, MRPS31P5, RANBP17, MTMR9, ANKRD36B, SCYL3, SMU1, USP15, ZGRF1, BIRC6, CERKL, CASP8AP2, POU2F1, SETD2, STAM2, USP54, CENPC, USP45, MAGI2, ARID4B, AFG2A, AFTPH, CLHC1, LATS1,
USP6NL, NEK4, RSBN1, ZNF197, STRBP, RAB33B, MED12L, KIAA0825, RP11-33B1.1, SDE2, GAN, HOOK3, MBD5, GOLGB1, ZNF141, FBXL4, HAUS3, ZFP14, INO80D, RP11-497H16.7, RSBN1L, UBN2, LRCH3, SECISBP2, KHDRBS2,
BRAF, NEK1, ARFGEF1, LIN54, RBSN, ZMYM5, PLEKHA5, AJAP1, AGO4, CCDC62, AKAP9, UNC80, BMPR1A, ZNF441, RBM48, PPM1A, RNF115, OTUD3, AMY2B, ZNF721, MON2, TRMT9B, N4BP2, MTHFD2L, PLEKHM3,
KIN, ZMYM2, ZNF678, MFSD8, RFX3, BCLAF3, RANBP2, DHTKD1, AKAP19, KLHL28, TMED8, GUF1, RP11-274B21.1, ZFAND4, DCHS2, ZBTB20, ZNF568, CDK13, DNHD1, TBCK, FBXO25, DOP1A, RNF168, NAA35, ACAP2,
IGSF11, SLC25A16, ATR, ZNF644, PPP1R9A, AFF4, MARCHF1, ZNF451, FBXO48, SKIL, DCAF10, TASOR, PARG, FAM184A, CLASP1, VCPIP1, RP11-111M22.2, LYRM7, HFM1, ARMC8, ZNF37A, DDHD1, FRYL, BLTP1, NHLRC2,
MYCBP2, AFG1L, CFAP91, SFMBT1, WDR31, LRRC34, PPFIA2, CAPN7, FGD4, MPP7, BTAF1, ZNF639, THAP6, ZNF529, FARP2, LRGUK, LRRC57, DBT, CFAP43, AKT3, ZNF518A, FSD1L, ZNF891, HCFC2, ZNF37BP

Transcription factor: ZBTB43 (zinc finger and BTB domain containing 43)
